# venous abnormality

Organism: Homo sapiens
Source: Harmonizome dataset GWASdb SNP-Phenotype Associations
Set type: phenotype
Association: gene-phenotype associations by manual GWAS curation
Measurement: genetic association by data aggregation from genome-wide association and other genetic association studies

An anomaly of vein. (Human Phenotype Ontology, HP_0002624)

Genes (17):
- GPR176 (G protein-coupled receptor 176)
- AGBL3 (AGBL carboxypeptidase 3)
- CAMK4 (calcium/calmodulin dependent protein kinase IV)
- CYP27C1 (cytochrome P450 family 27 subfamily C member 1)
- SEMA3C (semaphorin 3C)
- SCAPER (S-phase cyclin A associated protein in the ER)
- ARHGAP24 (Rho GTPase activating protein 24)
- LTA4H (leukotriene A4 hydrolase)
- NKAIN2 (sodium/potassium transporting ATPase interacting 2)
- OSBPL3 (oxysterol binding protein like 3)
- EBF1 (EBF transcription factor 1)
- IRS1 (insulin receptor substrate 1)
- PBX1 (PBX homeobox 1)
- GADL1 (GAD like acidic amino acid decarboxylase 1)
- BFSP2 (beaded filament structural protein 2)
- ERC2 (ELKS/RAB6-interacting/CAST family member 2)
- NPAS3 (neuronal PAS domain protein 3)

Link: http://jjwanglab.org/gwasdb/gwasdb2/gwasdb2/go_trait/HP:0002624
